Organism: Homo sapiens
Source: Enrichr library Rummagene signatures
Set type: gene sets mined from supplementary tables of open-access papers
Resource: https://rummagene.com/

Labelled down (35):
UGT2B28 OGT B4GALT1 COLGALT1 UGT2B11 POMT1 MFNG RFNG ST3GAL3 ST6GAL1 MGAT5B POFUT1 B4GALT3 GXYLT1 COLGALT2 FUT7 CHST10 LFNG PLOD3 ST6GAL2 UGT2B4 GXYLT2 POMGNT1 UGT2B15 FUT4
UGT2A3 POFUT2 B3GLCT FUT9 UGT2B10 B4GALT2 UGT2B17 POMT2 UGT2B7 POGLUT1

Set: PMC4496176-oncotarget-06-8687-s002.xls-prostate down-regulated-Unnamed 5
Study: PMC4496176
